Disease: Sorsby's fundus dystrophy
Species: Xenopus laevis
Database: Alliance of Genome Resources disease annotations
Description: A hereditary retinal dystrophy that is characterized by loss of central vision as a result of macular disease by the fourth to fifth decade and peripheral visual loss in late life, and that has material basis in autosomal dominant inheritance of heterozygous mutation in the TIMP metallopeptidase inhibitor 3 (TIMP3) gene on chromosome 22q12.
Identifier: DOID:0090114
Synonyms: Fundus Dystrophy, Pseudoinflammatory, of Sorsby; Macular Dystrophy, Hemorrhagic; SFD; Sorsby fundus dystrophy; TIMP3-RELATED CONDITION; TIMP3-RELATED DISORDERS
Parent terms: is a autosomal dominant disease; is a macular degeneration; is a hereditary retinal dystrophy
Evidence codes: IEA electronic annotation

Associated genes (2):
- timp3.L (TIMP metallopeptidase inhibitor 3 L homeolog): implicated via orthology, IEA based on TIMP3 (Hsa)
- timp3.S (TIMP metallopeptidase inhibitor 3 S homeolog): implicated via orthology, IEA based on TIMP3 (Hsa)
